Organism: Homo sapiens
Source: GenCC gene-disease validity submissions

Genes (1):
- UBE2A (ubiquitin conjugating enzyme E2 A): strong (x-linked, Ambry Genetics); definitive (x-linked, ClinGen) PMID:16909393 PMID:20412111; strong (x-linked, Labcorp Genetics (formerly Invitae)) PMID:16909393 PMID:21108393; supportive (x-linked, Orphanet) PMID:16909393; 2 more

Disease: intellectual developmental disorder, X-linked, syndromic, Nascimento type
Identifier: MONDO:0010461
